Organism: Homo sapiens
Source: miEAA, miRPathDB WikiPathways mature

microRNAs (11):
- hsa-miR-214-3p
- hsa-miR-200b-3p
- hsa-miR-576-5p
- hsa-miR-410-3p
- hsa-miR-204-5p
- hsa-miR-4263
- hsa-miR-200c-3p
- hsa-miR-29b-3p
- hsa-miR-125a-5p
- hsa-miR-199a-5p
- hsa-miR-296-5p

microRNA set: NOTCH1 regulation of human endothelial cell calcification
